regulation of synaptic vesicle exocytosis
Homo sapiens, SynGO expert annotations, shown on human orthologs

Identifier: GO:2000300
Parent terms: under synaptic vesicle exocytosis

Genes annotated directly (37):
- CACNA1E (calcium voltage-gated channel subunit alpha1 E): (Intact tissue, Antagonist / agonist, Whole-cell patch clamp) PMID 19193890
- CACNB4 (calcium voltage-gated channel auxiliary subunit beta 4): (Intact tissue, Genetic transformation, Whole-cell patch clamp, Field recordings, Electrophysiology) PMID 10322048
- CASK (calcium/calmodulin dependent serine protein kinase): (Intact tissue, Cultured neurons, Genetic transformation, Whole-cell patch clamp) PMID 17287346
- CSPG5 (chondroitin sulfate proteoglycan 5): (Intact tissue, Genetic transformation, Electrophysiology) PMID 15848802
- DTNBP1 (dystrobrevin binding protein 1): (Intact tissue, Non-neuronal tissue, Genetic transformation, Whole-cell patch clamp, Electrophysiology) PMID 18504299
- DVL1 (dishevelled segment polarity protein 1): (Intact tissue, Cultured neurons, Genetic transformation, Over-expression, Electron Microscopy, Whole-cell patch clamp, IP + WB/MSMS) PMID 26400647
- FBXL20 (F-box and leucine rich repeat protein 20): (Cultured neurons, Genetic transformation, Whole-cell patch clamp) PMID 17803915
- FBXO45 (F-box protein 45): (Cultured neurons, RNAi / shRNA, Over-expression, Whole-cell patch clamp) PMID 19996097
- GIT1 (GIT ArfGAP 1): (Intact tissue, Genetic transformation, Electrophysiology) PMID 26637799
- GIT2 (GIT ArfGAP 2): (Intact tissue, Genetic transformation, Electrophysiology) PMID 26637799
- GPR151 (G protein-coupled receptor 151): (Intact tissue, Genetic transformation, Antagonist / agonist, Optical physiology) PMID 32098843
- HTR1B (5-hydroxytryptamine receptor 1B): (Intact tissue, Antagonist / agonist, Whole-cell patch clamp) PMID 17067296
- HTR1D (5-hydroxytryptamine receptor 1D): (Intact tissue, Antagonist / agonist, Biochemical fractionation, unlisted assay type) PMID 8522955
- KCNH1 (potassium voltage-gated channel subfamily H member 1): (Intact tissue, Non-neuronal tissue, Genetic transformation, Over-expression, Whole-cell patch clamp, Optical physiology) PMID 25556795
- NCS1 (neuronal calcium sensor 1): (Cultured neurons, Over-expression, Whole-cell patch clamp) PMID 12947410
- NPY (neuropeptide Y): (Intact tissue, Antagonist / agonist, Biochemical fractionation, radioisotope assay evidence) PMID 16026936
- NPY1R (neuropeptide Y receptor Y1): (Intact tissue, Antagonist / agonist, Biochemical fractionation, radioisotope assay evidence) PMID 16026936
- P2RX1 (purinergic receptor P2X 1): (Intact tissue, Antagonist / agonist, Antibody, Wide-field fluorescence, Western blot, Biochemical fractionation, radioisotope assay evidence) PMID 16000618
- P2RX2 (purinergic receptor P2X 2): (Intact tissue, Antagonist / agonist, Antibody, Wide-field fluorescence, Optical physiology, Western blot, Biochemical fractionation) PMID 16000618
- P2RY1 (purinergic receptor P2Y1): (Intact tissue, Antagonist / agonist, Antibody, Wide-field fluorescence, Western blot, Biochemical fractionation, radioisotope assay evidence) PMID 16000618
- P2RY2 (purinergic receptor P2Y2): (Intact tissue, Antagonist / agonist, Antibody, Wide-field fluorescence, Western blot, Biochemical fractionation, radioisotope assay evidence) PMID 16000618
- P2RY4 (pyrimidinergic receptor P2Y4): (Intact tissue, Antagonist / agonist, Antibody, Wide-field fluorescence, Western blot, Biochemical fractionation, radioisotope assay evidence) PMID 16000618
- PPFIA2 (PPFI scaffold protein A2): (Cultured neurons, RNAi / shRNA, Wide-field fluorescence, Whole-cell patch clamp) PMID 23751498
- PRKCA (protein kinase C alpha): (Intact tissue, Genetic transformation, Whole-cell patch clamp) PMID 21658591
- PRKCB (protein kinase C beta): (Intact tissue, Genetic transformation, Whole-cell patch clamp) PMID 21658591
- PRKCG (protein kinase C gamma): (Intact tissue, Genetic transformation, Microscopy, Whole-cell patch clamp) PMID 24794094
- SLC4A8 (solute carrier family 4 member 8): (Intact tissue, Cultured neurons, Genetic transformation, Antagonist / agonist, Optical physiology, Whole-cell patch clamp) PMID 21593314
- SNAP29 (synaptosome associated protein 29): (Intact tissue, Antibody, Wide-field fluorescence, Western blot, Biochemical fractionation) PMID 11707603
- SNAPIN (SNAP associated protein): (Cultured neurons, Genetic transformation, Whole-cell patch clamp) PMID 19217378
- STXBP5 (syntaxin binding protein 5): (Intact tissue, Genetic transformation, Whole-cell patch clamp) PMID 18936251
- STXBP5L (syntaxin binding protein 5L): (Intact tissue, Genetic transformation, Over-expression, Electrophysiology, ELISA) PMID 24744148; (Intact tissue, Genetic transformation, Whole-cell patch clamp) PMID 24744148
- SV2B (synaptic vesicle glycoprotein 2B): (Cultured neurons, Genetic transformation, Whole-cell patch clamp, Optical physiology) PMID 20620874
- SV2C (synaptic vesicle glycoprotein 2C): (Intact tissue, Genetic transformation, Electrophysiology) PMID 28246328
- SYT7 (synaptotagmin 7): (Intact tissue, Genetic transformation, Whole-cell patch clamp, Optical physiology) PMID 32343229
- TPRG1L (tumor protein p63 regulated 1 like): (Intact tissue, RNAi / shRNA, Whole-cell patch clamp) PMID 26212709
- VPS18 (VPS18 core subunit of CORVET and HOPS complexes): (Cultured neurons, Non-neuronal tissue, Over-expression, Antibody, Whole-cell patch clamp, ELISA) PMID 17027648
- WNT7A (Wnt family member 7A): (Intact tissue, Cultured neurons, Genetic transformation, Over-expression, Antagonist / agonist, Electron Microscopy, Whole-cell patch clamp, IP + WB/MSMS) PMID 26400647
